# D-542MG

Organism: Homo sapiens
Source: Harmonizome dataset Sanger Dependency Map Cancer Cell Line Proteomics
Set type: cell line
Association: gene-cell line associations by differential expression of genes across cell lines
Measurement: protein expression by mass spectrometry

Higher abundance (98):
ABHD12 ACTG1P22 ANKFY1 ANKHD1 APMAP ARF4 ARL6IP6 ARVCF ATF4 ATG9A C2CD2L CALD1 CALU CCDC12 CD276 CD58 CFTR COL18A1 COL5A1 COL6A1 CRABP2 CRBN CRTAP CXCR4 DHFR
DHRSX DKK3 DLGAP5 ECE1 FAM20C FKBP9 FNDC3B FZD7 GNA11 GNAI3 GNB1 HBB HELZ2 HNRNPR HSPA13 IGFBP7 ISG20L2 ITM2C LAMP2 LOC105376559 LSS MAGED1 MANSC1 MEF2A MEF2B
MOSPD2 MYLK NAA20 NCK1 NFIX NT5DC2 NVL P3H1 P4HA1 PABPC1L PBXIP1 PCLO PCYOX1 PDRG1 PDZD8 PIK3R1 PIPOX PITPNM1 PLOD1 PLOD3 POF1B POP4 PTGFRN RAB11B RAB11FIP1
RAB23 RARS2 RNF11 RTN4IP1 S100A13 SACK1H SEC22B SEMA3C SETX SLC4A7 SSH3 STT3A SUN2 TGFBI THOC5 THY1 TOR1A TP53I11 WDR27 XPR1 YRDC ZBTB18 ZNF566

Lower abundance (97):
PPP2R1B, MORC2, ZNF830, KBTBD2, QTRT1, F11R, NCAPH2, MSRB2, TRUB1, PDCD2L, DCTPP1, ADI1, DPAGT1, VPS11, ARHGEF11, CDCA3, YY1, OXSM, COX14, MBD1, RRP12, ARHGEF7, ALDH1B1, GPHN, NOL11,
GABARAPL2, MBLAC2, PINX1, DDX51, SLC16A7, PON3, THBS2, ESF1, RRP15, DOCK2, EXOC2, ACTR6, BCCIP, RPP30, FBXO30, SQLE, CEP41, NECTIN3, SYMPK, ZNF281, C19orf25, ACADSB, OGFR, CNOT6L, CLNS1A,
ZNRF2, HCN2, SESTD1, GATB, UTP20, ZCCHC8, OGFOD1, UHRF2, RRP36, STRIP1, MED18, MTHFD2, HDDC2, HESX1, SF3A1, GSK3A, GTF3C1, UBAP2, RFC2, NPM3, LBR, ARMC6, ELF1, ACOT2, ZCCHC3,
HDHD2, CHTF8, SNAP25, PARD3, POLR1D, KDM3B, MRPS33, CHCHD4, WIPF2, RBM47, MIPEP, PDCD11, HSPD1, VPS33B, DDX10, D2HGDH, ACADS, COA6, PNPT1, WDR46, MUC16, TONSL

Link: https://cellmodelpassports.sanger.ac.uk/passports/SIDM00207
